Gene list: SOX17
Species: Homo sapiens
Database: Harmonizome dataset ChEA Transcription Factor Targets
Description: SRY (sex determining region Y)-box 17. This gene encodes a member of the SOX (SRY-related HMG-box) family of transcription factors involved in the regulation of embryonic development and in the determination of the cell fate. The encoded protein may act as a transcriptional regulator after forming a protein complex with other proteins. [provided by RefSeq, Jul 2008] (NCBI Entrez Gene Database, 64321)
Link: http://www.ncbi.nlm.nih.gov/gene/64321
Set type: transcription factor
Association: target gene-transcription factor associations from low-throughput or high-throughput transcription factor functional studies
Measurement: association by data aggregation

Genes (1825):
A4GNT AARD AARS1 AASDH ABCC1 ABCC4 ABCC5 ABCD3 ABHD4 ACADM ACIN1 ACOT7 ACOT9 ACOX1 ACP1 ACP2 ACTG1 ACTL7B ACTN1 ACTR1B ACVR2A ADAM19 ADAM9 ADAMTS10 ADAMTSL5
ADCY8 ADD3 ADGRL4 ADH1A ADH7 ADK ADM ADPRHL1 ADSS2 AFAP1 AFF4 AFG1L AFG3L1P AFTPH AGBL5 AGFG1 AGFG2 AGPAT4 AGXT2 AHCTF1 AHSA1 AKAP6 AKR1B10 AKT1S1 ALAD
ALDH18A1 ALG12 ALG3 ALKBH8 ALOXE3 ALPK3 ALS2 AMBRA1 AMER1 AMMECR1 ANAPC1 ANAPC13 ANK3 ANKDD1B ANKFY1 ANKH ANKRD28 ANKRD39 ANKRD46 ANKRD50 ANO10 ANXA1 ANXA10 ANXA4 AP1S1
AP1S3 AP2B1 AP2M1 AP2S1 AP5S1 APCDD1 APLF APLP2 APP APPBP2 APTX AQP7 AQP8 ARAP3 ARFGAP1 ARG1 ARHGAP10 ARHGAP11A ARHGAP12 ARID5B ARL2 ARL4C ARL4D ARL8B ARNT
ARRB2 ARRDC3 ARSI ASAH1 ASAH2 ASB17 ASB4 ASNSD1 ASPH ASXL2 ATAD5 ATAT1 ATE1 ATF7IP ATG10 ATG2A ATG7 ATL2 ATOSB ATOX1 ATP1B1 ATP5IF1 ATP5MC2 ATP5ME ATP5MK
ATP5PO ATP6V0D1 ATP6V1B2 ATP6V1F ATP7B ATP8A2 ATPAF1 ATPAF2 ATXN7L1 AURKB B3GAT2 B3GNT1 B4GALNT3 B4GALT6 B9D1 BAALC BACC1 BACE2 BAD BAG2 BAIAP2 BAIAP2L1 BANP BAZ1B BBS5
BBX BCAR1 BCAS3 BCAT2 BCCIP BCDIN3D BCL2L1 BCL2L11 BEND5 BET1 BHLHE22 BIRC2 BLOC1S5 BMAL2 BMPER BMPR1A BNIP3 BOC BOLA1 BRD1 BRF1 BRMS1 BRMS1L BRWD1 BSDC1
BTC BTF3L4 BTG2 BTN1A1 BTN2A2 BUB1B BUB3 BYSL BZW2 C10orf88 C11orf52 C11orf86 C12orf57 C12orf60 C16orf46 C16orf90 C19orf44 C19orf67 C1orf116 C1orf174 C1orf21 C2orf76 C3AR1 C5orf34 C9
C9orf40 C9orf43 CA4 CA8 CABLES2 CABYR CACNG3 CALD1 CALM1 CAMK1D CAMLG CAP1 CAPN6 CAPN7 CAPRIN1 CARF CARHSP1 CASD1 CASK CASKIN2 CASQ2 CASS4 CAVIN3 CC2D1B CCAR1
CCDC124 CCDC14 CCDC150 CCDC157 CCDC174 CCDC50 CCDC63 CCN1 CCN2 CCNA2 CCND2 CCNI CCNK CCNT1 CCNT2 CCR2 CCR5 CCT6B CCT7 CD300LG CD46 CD47 CDA CDC20 CDC42EP3
CDC45 CDC6 CDCA7 CDH15 CDHR1 CDHR3 CDK12 CDK2 CDK5RAP2 CDKN1B CDKN2A CDKN2AIP CEBPE CELSR3 CENPL CENPO CEP120 CEP128 CEP170B CEP20 CEP57L1 CFAP300 CFAP95 CFL1 CFL2
CHCHD3 CHD6 CHFR CHGB CHKA CHRNA5 CHST15 CHST9 CIMIP2C CIRBP CISH CITED2 CKS1B CLCN2 CLCN3 CLCN5 CLDN11 CLDN12 CLEC4D CLIC1 CLIC6 CLMB CLN3 CLNK CLPB
CLPS CLPTM1 CLPTM1L CLRN1 CLTC CMKLR1 CMTR1 CNN3 CNNM2 CNOT8 CNTNAP2 COG3 COL27A1 COL4A1 COL4A2 COLEC10 COMMD10 COPS5 COPS6 COQ3 COTL1 COX14 COX18 COX20 COX4I1
COX7A2 COX7B COX8A CP CPEB3 CPEB4 CPSF4L CRADD CREB3L2 CREBRF CRH CRYGD CRYZL1 CSGALNACT2 CSNK1G2 CSRP1 CST3 CSTF2 CSTF2T CSTL1 CTDSPL CTF1 CTNNB1 CTPS1 CTSA
CTSB CTSF CTSL CTU1 CUEDC2 CUL4B CWC27 CXCL5 CXXC1 CYB5D2 CYB5R4 CYP4V2 CYTH2 DAB2 DACT1 DAP DAPK1 DCAF1 DCAF11 DCAF12 DCAF13 DCUN1D1 DCUN1D4 DDAH1 DDC
DDX1 DDX19A DDX3X DEDD DENND1B DENND2A DENND2C DEPDC1 DEPTOR DERL1 DHCR7 DHX38 DHX57 DIMT1 DIPK1A DKKL1 DMRT1 DNAAF6 DNAAF9 DNAJA2 DNAJC27 DNAJC5 DNASE1 DNLZ DNM1
DNMBP DPAGT1 DPYD DRAM1 DRD1 DRD3 DSCC1 DST DUS3L DUSP10 DUSP12 DYNC1LI1 DYNC2I2 DYNLRB1 E2F3 E2F6 EBAG9 EBPL ECH1 ECT2 EDA EDEM1 EDN1 EDNRA EEA1
EEF1A1 EEF1AKMT1 EEF2 EFNA4 EFNB2 EGF EGFLAM EHF EI24 EIF1AX EIF3B EIF3E EIF3F EIF4A1 EIF4B EIF4E2 EIF4H ELAVL2 ELAVL4 ELF5 ELOC ELP5 EMB EMG1 EML3
ENC1 ENO1 ENPP2 ENTPD3 EP300 EPC1 EPHA4 EPHB4 ERAL1 ERAP1 ERCC1 ERCC4 ERH ERICH2 ERP27 ESAM ESYT1 ETF1 ETFBKMT ETFDH ETS1 ETV1 EXOSC2 EYA3 EZH1
F13B FABP12 FAM114A2 FAM124B FAM161A FAM168A FAM3C FAM53C FAM91A1 FANCL FARSA FASTKD2 FAT4 FBLN7 FBXL13 FBXL19 FBXO15 FBXO28 FBXO36 FBXO48 FCHO2 FCRLA FEM1A FEM1B FEN1
FERRY3 FGD3 FGF7 FGFBP3 FGFR2 FHAD1 FHIP1A FHIP2A FHL2 FIP1L1 FITM2 FKBP1A FKBP4 FKBP7 FKBP8 FLAD1 FLCN FLOT2 FLRT2 FLRT3 FLT3LG FMC1 FNBP4 FNIP1 FNTB
FOLR1 FOS FOXA2 FOXO3 FRAT1 FRMD8 FRRS1 FRS2 FRYL FRZB FTH1 FTHL17 FTSJ1 FTSJ3 FUCA1 FYN G3BP2 G6PC2 GAB1 GAB2 GABPB2 GADD45A GALC GALK1 GALNT11
GALNT3 GALP GANAB GARS1 GATA3 GATA4 GATA6 GCM1 GCNT1 GCNT2 GCSAM GDI1 GDPD5 GFPT2 GGA1 GGA2 GGNBP2 GGPS1 GHRH GIPC1 GIPC2 GJA1 GJC1 GLG1 GLIPR1
GLIPR1L2 GLO1 GLUD1 GMPPA GNAI3 GNAS GNG12 GNL3L GNPNAT1 GNPTAB GOLGA4 GOLPH3L GPC6 GPR143 GPR180 GPR21 GPRC5C GPSM2 GPSM3 GPX2 GPX3 GRAMD1A GRAMD2B GRIA4 GSK3A
GSK3B GSS GSTA4 GSTM2 GSTO1 GTF2A1 GTF2A1L GTF2A2 GTF2H4 GTF3C4 GTF3C6 GTPBP10 GTPBP3 GTPBP6 H1-2 H1-3 H2AC12 H2AC8 H2BC11 H2BC14 H2BC21 H2BC26 H2BP2 H3-3B H3C7
H4C1 H4C11 H4C8 HACD2 HAND1 HASPIN HAUS7 HAX1 HBP1 HBS1L HCFC1 HDAC5 HDAC6 HDGF HDLBP HEATR1 HEATR3 HEMK2 HERC4 HES1 HEXIM1 HEY2 HGD HIP1R HK2
HM13 HMCN1 HMG20A HNRNPA1 HNRNPA2B1 HNRNPF HNRNPL HNRNPUL1 HOXC9 HOXD8 HRG HS6ST1 HSD17B7 HSP90AB1 HSPA13 HSPA9 HUWE1 HYAL2 HYCC1 HYPK ICA1 ICE2 ID1 ID4 IDH1
IDO2 IDUA IER2 IER5L IFITM2 IFNAR1 IFNK IFT56 IFT70A IGBP1 IGF1 IGSF11 IGSF3 IGSF8 IKBKB IL6 IMP4 INCENP ING1 ING3 ING4 INIP INKA1 INO80B INSR
INTS14 INTS2 INTS9 INTU IP6K2 IRAG1 IRF2 IRF2BP1 IRGC IRS1 IRX6 ISL2 ISLR2 IST1 ITGB3BP ITGB6 ITPR3 ITPRID2 JPT1 JUNB KARS1 KAT7 KATNB1 KCNJ2 KCNK13
KCNK6 KCNN2 KCTD11 KDM2B KDM3A KDM5C KDSR KHDC4 KHNYN KIAA1328 KIF12 KIF1B KIF21A KIF23 KIF2A KIFC3 KITLG KL KLB KLF3 KLF6 KLF7 KLHDC10 KLHL2 KLHL25
KLRC1 KMT2B KMT5A KNSTRN KNTC1 KPNA3 KRT13 KRT23 KRTAP5-1 KTI12 KTN1 L3MBTL3 LAIR1 LAMA1 LAMA4 LAMB1 LAMC1 LAMTOR1 LAPTM4A LARP7 LCORL LDB1 LDHAL6B LDOC1 LEAP2
LEMD2 LEPR LEPROT LFNG LGI1 LHFPL2 LIFR LIMS2 LIN28A LIPG LIPH LLGL1 LMBR1 LMNB1 LNPEP LOC100652824 LPAR6 LPP LRIF1 LRIG3 LRPAP1 LRRC1 LRRC42 LRRFIP1 LRRIQ4
LSG1 LSM3 LY96 LYRM1 LZTR1 LZTS2 MAEA MAEL MAK16 MAMSTR MAN1A1 MAN1A2 MAP1LC3B MAP2K3 MAP2K4 MAP2K5 MAP3K2 MAP4K4 MAPK8 MARCHF10 MARCKS MARCKSL1 MASP1 MASTL MAT2A
MB21D2 MBL2 MBNL2 MBP MCAM MCEMP1 MCHR1 MCM3 MCMBP MDGA2 MED24 MED25 MED31 MED4 MED6 MEDAG MEIS1 MELTF MESD METAP1D METTL16 METTL21A METTL3 METTL4 MEX3D
MGST2 MIIP MINPP1 MITF MIX23 MKKS MKLN1 MMD MME MMP13 MMP20 MMP7 MNT MOB1A MOB4 MOBP MON2 MORF4L1 MPLKIP MPND MRPL1 MRPL10 MRPL11 MRPL15 MRPL2
MRPL34 MRPL35 MRPL40 MRPL47 MRPL52 MRPL53 MRPS10 MRPS14 MRPS17 MRPS18C MSANTD4 MSGN1 MSH2 MSH4 MSH6 MSRA MSRB3 MSX2 MTCH2 MTF2 MTFP1 MTFR1L MTIF2 MTMR12 MTMR7
MTMR9 MTPAP MTTP MTUS1 MUC19 MUC6 MVB12A MVB12B MXD1 MYBL2 MYCN MYD88 MYEF2 MYH2 MYH4 MYH9 MYL12A MYL3 MYL6 MYNN MYO1B NAB1 NASP NAT10 NBR1
NCAPD2 NCAPD3 NCAPH NCAPH2 NCBP3 NCK2 NCLN NCOA1 NDFIP1 NDRG1 NDRG3 NDUFA13 NDUFA6 NDUFAF5 NDUFC1 NDUFS1 NDUFS2 NDUFS4 NDUFS7 NEFL NEIL2 NEK7 NEK8 NELFA NEMF
NF1 NFAT5 NFATC2 NFE2L1 NFIA NFKBIA NFKBIZ NHERF2 NIPAL4 NLGN1 NME1 NME7 NMT1 NOL3 NOLC1 NOP14 NOP58 NOSIP NOSTRIN NPM2 NPY1R NR1H5P NR1I2 NR2C2 NR2E3
NR5A2 NREP NRF1 NRP1 NRP2 NSL1 NSMAF NSUN2 NT5DC3 NT5M NTF3 NTN1 NUAK1 NUCKS1 NUDCD1 NUDCD2 NUDCD3 NUDT12 NUDT2 NUF2 NUP160 NUP35 NUP88 NXPE4 NXPH1
OBP2A ODC1 OGA OGN OGT OIP5 ONECUT2 OOSP1 OPA3 OPLAH OR10J3 OR2AG2 OR2Y1 OR51I1 OR51T1 OR5AU1 OR7G1 OR8B8 ORM1 OS9 OSBPL1A OSBPL3 OSGEPL1 OSGIN2 OSR2
OSTF1 OVGP1 OVOL1 P2RX4 P2RY13 P3H4 P4HA1 P4HA2 PABPN1 PACC1 PACSIN2 PAFAH2 PAICS PAK2 PANK1 PARP16 PATL1 PBLD PCBP1 PCDHB16 PCDHB17P PCDHGA1 PCDHGA6 PCDHGC4 PCDHGC5
PCLAF PCMTD1 PCMTD2 PCOLCE2 PDCD1LG2 PDCL3 PDE12 PDE6C PDE8A PDGFRA PDHB PDIA4 PDK2 PDLIM1 PDPK1 PDPN PDZD7 PEG3 PELP1 PER1 PER2 PES1 PEX19 PEX7 PGA5
PGAM2 PGR PGS1 PHC1 PHF11 PHF12 PHKA2 PHLDB2 PHOSPHO2 PHYH PHYHIPL PIEZO2 PIGB PIGC PIGQ PIGR PIGV PIK3C2A PIK3CB PIK3IP1 PIK3R3 PINX1 PIP4P1 PIP5K1C PITX2
PKIG PLA2G12B PLA2G4A PLAA PLAT PLCG1 PLD5 PLEKHA6 PLEKHF2 PLEKHG1 PLEKHH3 PLET1 PLIN2 PLIN3 PLPP3 PLPP7 PLS3 PLSCR1 PLSCR2 PMCH PMEPA1 PMM2 PMP22 PMPCB PMVK
PNPLA6 PNRC1 PNRC2 POFUT2 POFUT3 POGLUT1 POGLUT2 POLA2 POLD3 POLE4 POLG POLR2A POLR2I POLR2K POLR2M PORCN POT1 POU2F3 POU4F3 PPBP PPIA PPIL3 PPIL4 PPIP5K2 PPL
PPM1A PPM1B PPM1K PPM1L PPME1 PPP1R10 PPP1R16B PPP1R17 PPP1R21 PPP1R3F PPP1R7 PPP2R1B PPP2R3C PPP2R5B PPP6C PPP6R3 PRAG1 PRCC PRDM1 PREPL PRICKLE1 PRKAB1 PRKCSH PRP4K PRPF18
PRPF39 PRPS1 PRPS2 PRR14 PRRG4 PRSS12 PRXL2A PSAP PSEN2 PSMA3 PSMB3 PSMB5 PSMC4 PSMD1 PSMD8 PTBP1 PTGDR2 PTGES3 PTH1R PTK2 PTK6 PTMA PTN PTOV1 PTP4A2
PTPA PTPN14 PTPRB PTPRE PTPRK PURA PUS10 PYCR3 QARS QKI QRICH2 RAB10 RAB11B RAB11FIP5 RAB15 RAB17 RAB1A RAB20 RAB21 RAB24 RAB27A RAB30 RAB36 RAB3IL1 RAB5B
RAB7A RABEP1 RABEPK RABGGTB RABIF RAD23A RAD51B RAD54L RAD9B RAI1 RAI14 RAN RANBP10 RANGAP1 RAP2B RARB RARS1 RASA2 RB1CC1 RBBP5 RBBP7 RBM28 RBM4 RBM4B RBMS2
RBMX RBPMS RCAN1 RCC1L RCN2 RELT REV3L RFC1 RFC4 RFFL RFXAP RGL1 RGS4 RHOQ RHPN2 RIBC1 RICTOR RIN2 RIOX1 RIOX2 RLIM RMP64 RNASE4 RNASE6 RND1
RNF103 RNF128 RNF146 RNF170 RNF32 RNF5 ROBO1 ROBO2 RPA2 RPF1 RPF2 RPL10 RPL13A RPL23A RPL27A RPL3 RPL31 RPL37 RPL38 RPL41 RPL7 RPL7L1 RPLP2 RPS11 RPS16
RPS20 RPS25 RPS26 RPS27 RPS3 RPS5 RPSA RPUSD2 RRM1 RRM2 RRP15 RRS1 RSBN1 RSPO2 RTCA RTF2 RTL3 RTL5 RTN2 RTN4IP1 RUFY2 RUFY3 RWDD3 RXYLT1 RYR2
S100A1 S100G SACK1D SALL4 SAMHD1 SAMM50 SAP18 SART3 SASH1 SAXO6 SBDS SCAF4 SCAMP2 SCAND1 SCD SCD5 SCFD1 SCGB3A1 SCNN1G SDAD1 SDF4 SDHC SEC11C SEC23B SEC23IP
SEC24B SEC24C SEC62 SECTM1 SEL1L SELENOK SELENOP SELP SEMA4G SEMA6A SENP3 SENP7 SEPTIN6 SERAC1 SERINC5 SERPINH1 SESN2 SESN3 SF3B1 SF3B2 SF3B3 SFPQ SFSWAP SGF29 SGK1
SGMS1 SH3BP4 SH3BP5L SH3KBP1 SH3PXD2B SH3TC2 SHCBP1 SHH SHMT1 SHOC2 SIAH1 SIKE1 SIL1 SIN3A SINHCAF SIPA1 SIPA1L1 SIRT2 SIX1 SIX6 SKA2 SKAP2 SLA SLC12A9 SLC15A5
SLC16A13 SLC16A9 SLC1A3 SLC20A1 SLC23A2 SLC24A3 SLC25A17 SLC25A25 SLC25A3 SLC25A4 SLC25A51 SLC29A2 SLC2A1 SLC2A4 SLC30A10 SLC31A1 SLC34A2 SLC35B4 SLC36A3 SLC36A4 SLC37A3 SLC38A1 SLC38A12 SLC38A2 SLC38A4
SLC39A10 SLC39A14 SLC39A4 SLC40A1 SLC44A1 SLC4A1AP SLC4A9 SLC68A1 SLC7A5 SLC8A1 SLC9A6 SLC9C1 SLCO5A1 SLMAP SLX4IP SMAD2 SMAD4 SMARCA2 SMARCAD1 SMARCAL1 SMARCC2 SMG7 SMIM8 SMOC1 SMPD4
SMU1 SMUG1 SMYD2 SMYD3 SMYD4 SNAPC3 SNAPC5 SNF8 SNN SNRK SNRNP35 SNRNP48 SNRNP70 SNRPB2 SNRPD2 SNW1 SNX10 SNX16 SNX18 SNX4 SNX5 SNX6 SNX9 SOD1 SON
SORD SOSTDC1 SOX13 SOX17 SOX3 SOX5 SOX6 SP1 SP2 SP5 SP8 SPAG7 SPATS2L SPDEF SPECC1 SPESP1 SPHK2 SPIN4 SPINK1 SPMAP1 SPMIP3 SPOCK1 SPON2 SPPL3 SPRED2
SPTSSA SQLE SRBD1 SRC SREBF1 SREBF2 SREK1 SRI SRPK2 SRRM1 SRSF3 SSBP3 SSR3 SSTR4 ST3GAL1 ST3GAL6 ST7 STAC2 STARD13 STIL STK16 STK25 STN1 STOML2 STRA6
STRADB STRN3 STX6 STYK1 SUCLG2 SUGP1 SULF1 SULT1A1 SUMO1 SUPT5H SUV39H1 SV2B SYNCRIP SYT3 SZRD1 TACC2 TACO1 TAF7L TAGLN2 TANGO6 TARDBP TARS1 TAS2R38 TBC1D1 TBC1D10B
TBC1D13 TBC1D19 TBC1D24 TBC1D32 TBCE TBL1XR1 TBX19 TBXAS1 TC2N TCEAL8 TCEAL9 TCF12 TCF21 TCF3 TCF4 TCIM TEAD1 TEAD4 TEDC2 TEK TENT2 TESK2 TEX12 TEX2 TEX264
TFB1M TFCP2 TFCP2L1 TFPT TFRC TGFBR3 THAP2 THBS1 THRSP THUMPD1 THYN1 TIGAR TIGD4 TIMELESS TIMM21 TIMM22 TIMM9 TIPRL TLE1 TLK2 TLNRD1 TLR1 TLR3 TLR4 TM4SF20
TM9SF3 TM9SF4 TMED10 TMED2 TMED4 TMED8 TMEM101 TMEM11 TMEM116 TMEM123 TMEM131 TMEM140 TMEM154 TMEM160 TMEM161A TMEM161B TMEM167A TMEM177 TMEM179B TMEM185B TMEM209 TMEM218 TMEM242 TMEM33 TMEM44
TMEM60 TMEM70 TMEM81 TMEM94 TMPRSS2 TMSB10 TMX2 TNFRSF21 TNFRSF9 TNFSF18 TNKS TNRC18 TNS4 TOB2 TOMM40 TOMM40L TOP1 TOP3A TOP6BL TOR1A TOR1AIP1 TOR3A TOX4 TPCN2 TPGS1
TPM4 TPP2 TPPP3 TPRA1 TPX2 TRA2B TRAPPC3 TRDMT1 TRIB1 TRIL TRIM25 TRIM52 TRIM6 TRIM7 TRMT10B TRMT9B TRPA1 TRPM2 TSEN2 TSKS TSN TSNAX TSPAN9 TSPYL2 TSSK6
TTC14 TTC41P TTK TUBB TUBG1 TWNK TXNDC11 TXNDC15 TXNDC9 TYW2 TYW5 UAP1 UBA3 UBALD2 UBB UBE2D3 UBE2G1 UBL5 UBR2 UBXN2A UBXN4 UCHL3 UCK2 UFC1 UGCG
UGT2B10 UMPS UNK UOX UPP1 UQCRH USE1 USF1 USP11 USP38 USP43 USP46 USP5 USP9X UTF1 UTRN VAMP1 VANGL1 VAV3 VCPIP1 VGLL1 VIM VIPR2 VIT VKORC1L1
VMAC VPS26C VPS33A VPS35L VPS36 VPS37C VPS50 VRK1 VSIR VSTM5 WARS1 WASF1 WBP1L WDFY2 WDR1 WDR3 WDR74 WDR75 WIPI2 WIZ WNK1 WRN WRNIP1 WSB1 WWC2
XKR4 XPO6 XPO7 XRCC4 XYLT2 YDJC YIF1A YJU2B YLPM1 YTHDF1 YTHDF3 YWHAZ ZBED3 ZBTB1 ZBTB16 ZBTB20 ZBTB21 ZBTB24 ZBTB37 ZBTB39 ZBTB44 ZC3H11A ZC3H14 ZC3H8 ZC3HAV1
ZC3HC1 ZCCHC8 ZCCHC9 ZCWPW1 ZDHHC15 ZFAND6 ZFAT ZFHX2 ZFHX3 ZFP28 ZFP90 ZFP91 ZFYVE1 ZFYVE27 ZKSCAN1 ZMPSTE24 ZMYND8 ZNF143 ZNF274 ZNF281 ZNF317 ZNF408 ZNF451 ZNF462 ZNF496
ZNF503 ZNF524 ZNF563 ZNF565 ZNF566 ZNF585A ZNF597 ZNF608 ZNF629 ZNF639 ZNF668 ZNF676 ZNF689 ZNF692 ZNF704 ZNF717 ZNF799 ZNF878 ZNHIT3 ZRANB1 ZSCAN2 ZSWIM1 ZUP1 ZYG11B ZYX
